Disease: Shukla-Vernon syndrome
Species: Homo sapiens
Database: GenCC gene-disease validity submissions
Identifier: MONDO:0026727

Genes (1):
- BCORL1 (BCL6 corepressor like 1): limited (x-linked, Ambry Genetics); limited (x-linked, ClinGen) PMID:23849776 PMID:24123876; limited (x-linked, Illumina) PMID:30941876 PMID:33810051; strong (x-linked, Labcorp Genetics (formerly Invitae)) PMID:30941876 PMID:34400773; 2 more
